# GO0005639 integral to nuclear inner membrane

Organism: Mus musculus
Source: miEAA, miRWalk GO mature

microRNAs (3):
- mmu-miR-181a-5p
- mmu-miR-19b-3p
- mmu-miR-30e-5p
